CAMKV (CaM kinase like vesicle associated)
Homo sapiens, KEA3, BioGRID 2021 library

Content: binding partners from BioGRID

Interacting proteins (58):
- ACIN1 (apoptotic chromatin condensation inducer 1)
- AFF1 (ALF transcription elongation factor 1)
- AFF4 (ALF transcription elongation factor 4)
- AGRN (agrin)
- AHCYL1 (adenosylhomocysteinase like 1)
- AHCYL2 (adenosylhomocysteinase like 2)
- AP3B1 (adaptor related protein complex 3 subunit beta 1)
- AP3M1 (adaptor related protein complex 3 subunit mu 1)
- AP3M2 (adaptor related protein complex 3 subunit mu 2)
- APP (amyloid beta precursor protein)
- ARIH1 (ariadne RBR E3 ubiquitin protein ligase 1)
- ARMC1 (armadillo repeat containing 1)
- BRD2 (bromodomain containing 2)
- BRD3 (bromodomain containing 3)
- BRD4 (bromodomain containing 4)
- CD44 (CD44 molecule (IN blood group))
- CHD9 (chromodomain helicase DNA binding protein 9)
- COPS5 (COP9 signalosome subunit 5)
- CWC22 (CWC22 spliceosome associated protein)
- DGUOK (deoxyguanosine kinase)
- DNAAF2 (dynein axonemal assembly factor 2)
- EAF1 (ELL associated factor 1)
- ELL (elongation factor for RNA polymerase II)
- EPB41L5 (erythrocyte membrane protein band 4.1 like 5)
- GPATCH8 (G-patch domain containing 8)
- GPC1 (glypican 1)
- GPC3 (glypican 3)
- GPC4 (glypican 4)
- GPC6 (glypican 6)
- HAX1 (HCLS1 associated protein X-1)
- HSP90AA1 (heat shock protein 90 alpha family class A member 1)
- JPH1 (junctophilin 1)
- MLLT1 (MLLT1 super elongation complex subunit)
- MLLT3 (MLLT3 super elongation complex subunit)
- NAF1 (nuclear assembly factor 1 ribonucleoprotein)
- NOLC1 (nucleolar and coiled-body phosphoprotein 1)
- NOS1AP (nitric oxide synthase 1 adaptor protein)
- NRXN3 (neurexin 3)
- NUFIP1 (nuclear FMR1 interacting protein 1)
- PIP4K2C (phosphatidylinositol-5-phosphate 4-kinase type 2 gamma)
- PKN2 (protein kinase N2)
- PNISR (PNN interacting serine and arginine rich protein)
- PNN (pinin, desmosome associated protein)
- PRICKLE3 (prickle planar cell polarity protein 3)
- RIT1 (Ras like without CAAX 1)
- RNPS1 (RNA binding protein with serine rich domain 1)
- SDC2 (syndecan 2)
- SPEN (spen family transcriptional repressor)
- SRRM2 (serine/arginine repetitive matrix 2)
- TCEA2 (transcription elongation factor A2)
- TCOF1 (treacle ribosome biogenesis factor 1)
- TGFBR3 (transforming growth factor beta receptor 3)
- THRAP3 (thyroid hormone receptor associated protein 3)
- TNRC18 (trinucleotide repeat containing 18)
- TTC7A (tetratricopeptide repeat domain 7A)
- UBTF (upstream binding transcription factor)
- ZC3H14 (zinc finger CCCH-type containing 14)
- ZC3H18 (zinc finger CCCH-type containing 18)
